Transcription factor: ZNF347 (zinc finger protein 347)
Species: Homo sapiens
Database: ChEA3 tissue library, prostate
Content: genes co-expressed with the factor in samples of this tissue

Co-expressed genes (300):
RP11-307A17.2, CCDC30, ZNF793, C5AR2, NIBAN3, KIR3DX1, ZNF506, PCDHA4, ZBTB8B, CACNA1A, CYB5R5, TEX9, RPS6KA5, ZNF670-ZNF695, ZNF527, TRMT9B, RP5-1000K24.2, OLA1P3, MCF2L2, KLRD1, TOGARAM2, CA5A, ZNF665, C4BPB, LRRC57,
HELB, SLC35E3, ZNF382, GALR1, ZNF611, SAG, MTO1, ZNF470, CCDC122, EYS, ALG11, AL023806.1, ZFP14, ZNF383, TRIM72, FAM227A, ABCA9, HINFP, ZNF445, ODF2L, ZNF850, WHAMMP3, GABPB2, SHC4, ZNF8,
KIAA2012, ZNF333, ZC3H11D, ZNF891, MACROD2, CACNG8, ZNF234, ZNF774, MAGI2, PDE6A, ASPA, WTIP, ZNF519, GADL1, TPH2, RP11-455G16.1, SLFN12L, ZBTB8A, ZNF713, KIF6, CRYBB2P1, STK33, TCEANC2, CCDC125, ITK,
ZNF283, ZDHHC15, AGO3, C4orf36, ZKSCAN3, TCAF2, ZNF667, FAM47E, ZNF101, AP4S1, KYNU, EFCAB6, FAM221A, KLHL6, RP11-153M7.3, SLC14A2, RNF125, SLC27A5, CAPS2, RP11-10O17.1, SPEF2, KLF8, ORC4, FGF13, C8orf34,
CTCFL, ANKS4B, ACOT11, ZNF431, RPAP2, MIPOL1, CSF2RA, FAM241A, PGBD4, GLIPR1L2, CTD-2245F17.3, ZNF844, ABRAXAS1, AC008072.1, TMEM45A, CYB5R4, ZNF37BP, ERVW-1, GPALPP1, ATP10B, SPN, KCNE4, GSG1, DPY19L2P2, ZNF200,
DRC8, HYKK, TTC7B, ZNF568, ASB3, SLC60A2, TCF23, HTN1, ARL10, TMEM182, KCNV1, TSPAN10, SLC7A14, ACBD7, C12orf76, FAM228B, RAD51D, XKR4, OPHN1, WDPCP, NOPCHAP1, ZNF493, SLC4A8, TMEM236, CDKL5,
FRK, ABCC9, ZBTB25, ZNF562, INO80C, SULT1B1, ZNF554, HERC2P5, SLC9A4, CMSS1, MTRFR, ZNF675, CLN5, CTD-2554C21.2, ZNF426, HERC2P8, AK9, ATP9B, BCAS4, ATXN3, EFHC1, KPNA5, BLOC1S6, INTU, RYR3,
C2orf92, MYORG, ZNF660, PARP15, MYLK3, CHST12, SLC24A4, ANKLE1, FSIP2, WHAMMP2, ZNF26, AKR1B15, KLHL33, SMAD2, PLEKHA5, RILPL1, MED9, B4GALNT2, KIAA1328, ALG14, ZSCAN30, TMC2, NANOG, PEAK1, DCDC1,
TAF8, CEP43, TRIM73, SPATA6L, POU5F2, NPAP1, GYG2P1, ZNF471, EPPIN, SSTR2, SLC1A6, TMEM192, ZNF674, RILPL2, HLA-DQA1, RP11-111M22.2, WDR31, ZNF557, CTC-281F24.3, ZC3H12D, LINC02898, RP11-308D16.2, AC156455.2, IL12RB1, ZNF37A,
TMEM212, IKZF3, SHISA9, REL, C2orf81, GTF2IRD2, KCNJ5, SFT2D2, NPHP3, GNRHR2, ABCA6, DLEU1, TBC1D8B, UGGT2, NEDD4, PPP2R2B, IGFL4, ZNF788P, LRRC74B, TRAPPC2, FCAR, PRDM5, CFAP54, ASTN2, BCAS3,
NTRK3, HTN3, DDHD1, NXNL2, ADAMTSL3, TCTN1, RABGAP1L, LRMDA, CACNB4, DAPK2, MBD5, MYO15A, ZNF440, CEP112, ZNF556, DMAC2L, LRCH3, COL28A1, ZNF549, TSLIG3C, FOXL2NB, CDH8, CFAP97D1, NPFFR1, AC073333.1,
USP33, MAB21L3, TYW5, GPR137C, MGAT4C, GPR155, CATSPER2, GPR82, ACSM2A, SSBP2, SANBR, POC1B, HTRA4, OR7E94P, TMEM266, PPP5D1P, PRDM7, TLCD2, ATCAY, ZNF483, ZNF268, CATSPERG, P2RX5-TAX1BP3, ZNF829, APOL4
